GO term: amino acid transmembrane export from vacuole
Species: Saccharomyces cerevisiae S288C
Database: Gene Ontology annotations
Description: The directed movement of amino acids out of the vacuole, across the vacuolar membrane.
Identifier: GO:0032974
Synonyms: amino acid efflux from vacuole; vacuolar amino acid export
Parent terms: is a amino acid transmembrane transport; is a vacuolar transmembrane transport
Child terms with annotated genes: basic amino acid transmembrane export from vacuole (4); neutral amino acid transmembrane export from vacuole (1); L-lysine transmembrane export from vacuole (1); L-arginine transmembrane export from vacuole (1)
Aspect: biological process
Evidence codes: IBA biological aspect of ancestor; IEA electronic annotation; IGI genetic interaction; IMP mutant phenotype

Genes annotated directly (4):
- ATG22 (Atg22p): involved in, IMP PMID:17021250; IEA; IBA
- AVT3 (Avt3p): involved in, IGI with AVT4 PMID:11274162; IMP PMID:11274162
- AVT4 (Avt4p): involved in, IGI with AVT3 PMID:11274162; IMP PMID:11274162
- AVT6 (aspartate/glutamate transporter): acts upstream of or within, IMP PMID:20118605 | involved in, IMP PMID:11274162

Further genes annotated to more specific terms (4):
ILT1, RTC2, YPQ1, YPQ2
